CCT6A
Homo sapiens, Harmonizome dataset Hub Proteins Protein-Protein Interactions

chaperonin containing TCP1, subunit 6A (zeta 1). The protein encoded by this gene is a molecular chaperone that is a member of the chaperonin containing TCP1 complex (CCT), also known as the TCP1 ring complex (TRiC). This complex consists of two identical stacked rings, each containing eight different proteins. Unfolded polypeptides enter the central cavity of the complex and are folded in an ATP-dependent manner. The complex folds various proteins, including actin and tubulin. Alternate transcriptional splice variants of this gene, encoding different isoforms, have been characterized. In addition, several pseudogenes of this gene have been located. [provided by RefSeq, Jun 2010] (NCBI Entrez Gene Database, 908)

Link: http://www.ncbi.nlm.nih.gov/gene/908
Set type: hub protein
Association: protein-hub protein associations from aggregated protein-protein interaction data
Measurement: association by data aggregation

Genes (67):
ACADS, ACSL5, AHSA1, APEX2, APPBP2, ARF3, ATP6V1E1, BUB1B, CACNB3, CCR4, CCT4, CCT7, CD1A, CDC20, CDC34, CHTF18, CLPB, CWC22, CWC27, DIS3, DNAJB1, DPH7, DTL, DUS2, DUS4L,
ELF1, EMC8, ENO1, ENO2, FPR3, FUT2, GDE1, GINS2, HGH1, IGBP1, NAP1L3, NSG2, NSMCE3, PDCD1, PEX7, PIKFYVE, PLP2, PLRG1, PSMD4, PUS7, PWP1, RO60, RPL38, RPN2, SAMM50,
SEC63, SEPTIN7, SPSB1, SULT1A1, SUPT4H1, TBL3, TNK2, TOMM70, TRIM21, UBA1, UBE2G2, USP7, VAC14, WDR12, WDR46, XPO1, ZNF282
